Organism: Schizosaccharomyces pombe
Source: Gene Ontology annotations
Aspect: biological process
Evidence codes: IBA biological aspect of ancestor; IEA electronic annotation

Genes annotated directly (3):
- zrt1 (high-affinity Zn(2+) transporter Zrt1): involved in, IEA; IBA
- zhf1 (ER zinc importer, CDF family, Zhf1): involved in, IBA
- zip3 (ZIP zinc transporter 1): involved in, IBA

Further genes annotated to more specific terms (4):
cis4, fet4, zip2, zrg17

GO term: zinc ion transmembrane transport
A process in which a zinc II ion is transported from one side of a membrane to the other by means of some agent such as a transporter or pore.
Identifier: GO:0071577
Synonyms: zinc II ion transmembrane transport; zinc ion membrane transport; zinc transmembrane transport
Parent terms: is a zinc ion transport; is a monoatomic cation transmembrane transport
Child terms with annotated genes: zinc ion import into organelle (3); zinc ion import across plasma membrane (2); zinc ion export from vacuole (1)
